Organism: Danio rerio
Source: Alliance of Genome Resources disease annotations
Evidence codes: IEA electronic annotation

Associated genes (3):
- slc26a2 (solute carrier family 26 member 2): implicated via orthology, IEA based on SLC26A2 (Hsa)
- flnbb (filamin B b): implicated via orthology, IEA based on FLNB (Hsa)
- flnba (filamin B a): implicated via orthology, IEA based on FLNB (Hsa)

Disease: atelosteogenesis
An osteochondrodysplasia that is characterized by specific patterns of aplasia/hypoplasia of humeri, femora, spine in newborns.
Identifier: DOID:0050648
Parent terms: is a spinal disease; is a osteochondrodysplasia
